# IDD4 binding targets (part 2 of 2)

Organism: Arabidopsis thaliana
Source: Plant Cistrome DAP-seq (O'Malley et al. 2016)
Assay: DAP-seq on native, methylated leaf genomic DNA
Peaks: 12546
Target rule: peak summit from 1,000 bp upstream to 200 bp downstream of the gene start

Genes with a peak near their start, continued:
CIPK13, AT5G64150, AT5G63190, GA3OX1, AT4G14290, WRKY27, AT1G07030, PRK4, AT1G04790, AT1G13810, AT3G45740, CYP711A1, AT1G74530, AT1G10417, CRR21, LIP1, AT1G30320, AT1G33680, AT1G67690, NEK1, AT1G35190, AT5G39640, CBL3, KUOX1, RGP1,
AT3G24580, NAK, AT5G39581, AT4G33980, RPL5B, emb2737, SPP, RRP41L, ARF10, TIM44-1, AT4G25260, RHA3A, SP1L1, AT2G26860, UBP18, NADK3, AT3G62220, AT3G05430, LSH2, AT4G11770, IAMT1, AT2G04170, SHA1, ICK3, BLH6,
HSD6, TO2, AT5G47660, AT2G24617, AT1G15170, AT5G12910, AT1G80640, AT3G56590, AT5G35230, AT1G45243, AT3G19520, AT3G18280, EXO70F1, AT1G32530, RTFL4, AT5G41612, PKS2, ATL5, MYBC1, AT1G13608, ACA3, AT3G27027, PTR3, AT5G53780, PUP15,
CYP705A21, AT3G25960, AT2G40230, AT2G20230, AT5G61590, AT1G69480, AT2G19780, AT5G05795, AT2G41040, AT3G01520, ABCG31, AT2G05510, AT1G02660, AT2G43960, AT5G27650, AT4G35980, AT4G08960, EIF3G1, RNR1, AT1G10588, AT1G02750, MYB96, AT1G69990, AT3G05980, AT4G14730,
AT5G07580, ROPGAP3, GSL04, AT5G41550, AT1G78070, AT5G26114, AT1G77992, AT4G32470, RLP6, RAE1, AT3G59068, AT3G51280, ATGP4, AT1G50730, MYB66, AT1G58460, AT2G24420, AT5G01850, AT5G44970, AT1G26130, DBE1, SOUL-1, AT4G01671, AT3G50580, CHX21,
A/N-InvF, AT2G44798, AT5G67140, AT4G03230, AT5G24870, AT4G00585, CYP91A2, AT5G53750, BGLU44, ADK1, AT4G38760, AT5G38030, D6PK, AT4G31420, AT1G23950, AT1G68945, AT1G74940, CYP704A1, AT3G14470, Tic20-IV, AT1G13230, AT3G04130, AT5G48480, AT3G19560, AT2G30560,
AT2G01370, AT5G49580, PARC6, GONST1, CDC5, PROPEP5, AT2G33260, AT3G60670, AGP7, NPGR2, AGL83, KUP6, PR4, AT4G14620, AT5G09976, PUM9, HEC1, AT1G76800, PERK4, AT5G54760, AT3G27480, AT2G16594, LSF1, NACA3, AT5G50370,
PME5, CUTA, CYCA3;2, AT3G17490, AT2G33620, AT2G23700, AT4G32480, PLL1, ADF10, DIC3, AT5G20120, AT5G16140, AT5G06800, GATA16, RDUF1, AT3G06590, AT5G42232, AT4G22310, AT1G50290, RTFL13, AT4G11845, AT1G30930, AT3G07660, AT4G31330, AT1G68350,
SK19, AT4G35540, AT5G47435, ST4B, SWEET7, AT3G53235, CCR1, AT1G69840, AT1G52360, UBQ8, AT1G64100, IQD29, AT5G39770, GA20OX2, AT2G30740, AT1G29120, RPB5E, AT2G05500, ST2A, HAOX1, AT5G61310, SRF1, AT5G52815, AT3G45260, AT5G41920,
AT5G36130, GLTP2, AMT1;3, STS, ABO3, CDC6, AGL67, AT1G70750, AT1G51670, AT2G39130, SRT2, P4H5, AT2G28140, AT4G05630, AT2G37120, AT5G02590, CDF2, AT5G17262, AT5G48660, ADS1, AT4G27654, RHA1, KICP-02, AT4G36140, AT3G07150,
TBL38, REV3, AT5G61090, AT2G42485, LCR25, TAF12, SLAH4, SWEET8, AT2G14288, AT5G42320, FAP1, AT2G42750, AT3G15395, SAUR9, MIR172d, PBE1, SCL1, AT1G30640, AT2G14500, ftsh4, mMDH2, PATL1, AT5G44680, AT5G01910, AT3G24860,
ARGAH2, AT3G60910, AT1G26240, RLP32, APM1, PLPB, LBD20, AT4G16235, AT2G33550, AT2G32190, ICDH, AT3G17998, AT4G14548, PIF4, AT2G21120, AT1G78420, GA3, AT1G18320, AT4G00893, AT5G47590, AT3G57640, ZIP9, AT2G40860, AT1G72950, AT5G48430,
AT5G37010, MTM1, BBX15, AT3G13227, SESA1, AT1G70820, RPN1A, ANX1, AT2G35580, AT3G49980, AT2G36970, AT5G03700, AT5G56350, NFD4, AT3G46880, AT2G19960, PGL2, AT3G57460, AT4G37080, AT5G08750, DRT102, AT4G22860, AT3G26070, AT5G66390, AT3G27415,
CZF1, GATA27, AT1G28140, LLG3, CRK3, UGT76C2, AT3G46500, CRK34, ERF38, AT5G10580, AT5G43910, AT5G42450, AT3G14140, AT2G02570, APK2A, VIP2, AT5G13620, AT2G33730, AT3G06890, AT3G05610, CYP71B9, SVP, ASP2, RD2, PAO4,
AT5G27330, AT1G13930, ARI14, AT5G59700, AT1G52420, AT3G57760, AT5G36160, AT2G36540, CPK6, PLA2-ALPHA, AT1G77890, DOF1, SDH5, OCT5, WRKY47, AT1G57630, AT2G38920, AT1G70949, CRS1, AT2G41170, AT2G01422, AT3G25590, AT3G59170, CKX6, EXPA11,
AT3G05450, AT1G10750, CBL9, AT1G02470, AT2G26800, ORP4C, AT4G20860, WRKY69, SPPL4, AT4G20095, AT1G67150, DL1E, MIR426, AT4G36970, AT1G28510, AT5G13140, AT3G19100, AT3G13672, HMA3, HB-3, AT5G55770, AT5G63700, AT3G55240, RPL12-C, AT4G27652,
AT1G67850, AT3G05460, AT5G28060, AT2G04395, AT1G79640, MIOX1, BAK1, AT1G64920, AT5G03990, AT1G76700, AT5G25530, ckl7, AT2G19290, AHL19, AT3G13180, AT3G21670, GSK1, AT1G70590, AT3G51930, TRFL2, G6PD1, AT1G53233, AT4G31280, AT1G21528, AT2G03410,
RING1A, AT1G07710, LCR7, AT2G01023, AT3G46340, AT3G52460, B120, AT5G59330, CPK9, SCPL19, AT1G58400, AT1G21326, UTR3, AT4G02410, AT1G24030, AT3G57540, AT5G06980, AT3G19390, AT2G39440, UPM1, AT3G61962, FAB1C, AT1G74330, AT5G26790, AT1G73930,
AT4G04200, AT4G09190, AT1G12451, AT3G43580, AT3G15359, AT4G13170, AT5G43560, IPT1, AT2G22820, MT2A, AT3G61180, AT3G22550, AT3G12590, ArRABA1h, AT1G70190, LARP6c, MYB40, RD20, SR1, AT3G56780, AT5G30490, CYP71B36, UTR1, PAP18, AT3G21810,
AT5G12043, ATH1, AT5G53486, EXO70G1, BLH7, SNRK2.7, SRF3, RXF12, AT5G65470, GONST4, CRK4, CYP71A25, AT5G54300, AT3G04010, AT2G26450, AT4G08395, AT5G02710, AT3G08680, AT1G17270, AT1G15420, CRR4, AT3G06460, RBOHB, TRM26, AT3G51720,
AT4G14270, AT3G07670, AGL72, AT4G35680, AT3G45750, AT1G70900, AT4G12540, AT5G10110, AT5G41761, AT3G15070, AT3G58080, AT1G80850, BNQ2, AT2G23830, AT2G39920, AT3G04860, AT5G47000, HEMG2, AT1G29710, AT2G22802, IKU1, AT4G01180, SQP1, NAC047, AT1G19240,
AT5G36280, AT1G04880, CAX3, SHN1, DMT2, AT2G13665, AT3G10910, AT5G62260, AT5G21970, AT4G02370, NAKR2, AGL98, AT1G80360, AT2G36560, RLK902, KNAT7, CYCD3;1, AT4G14420, WRKY11, WAK1, AT4G32610, CAD5, HSP18.2, AT1G48010, AT1G07990,
AT4G32390, RPL3P, ITPK4, AT1G36050, AT2G31335, INVH, AT4G30130, ELC, MAF5, AT5G47260, AT2G23348, AT3G51140, SPA3, PIP1;4, SULTR3;2, AT1G63580, CSLA07, SPPA, AT3G22060, NRPD2A, AT5G08300, AT3G59660, BOP2, AT1G74840, ATB BETA,
AT4G13160, EDA40, AT5G61280, AT3G05990, NTRA, AT5G19350, PHYLLO, AT2G04675, AT5G53770, AT5G10650, SAL2, AT3G15140, AT5G44380, ORA47, AT5G49525, NADP-ME2, TAF4, AT5G46810, BAM2, AT1G79740, AT4G28085, AT5G06660, AT3G63445, ATG8C, MBD11,
AT5G01880, AT2G21380, AT4G26470, AT3G58060, AT1G31370, AT1G19840, AT2G16210, SHM1, AT1G02270, AT3G02740, AT2G04810, AT1G77790, AT4G22350, SPDS3, AT4G39745, PUMP1, AT2G42720, AT5G22730, AT3G04040, AT5G06970, AT5G18760, TPS10, AT1G64150, AT3G12585, HGL1,
AT2G31550, AT4G03120, AT1G55240, AT5G05090, AT1G22040, JAZ3, RIN4, AT2G34950, OPT5, AT5G51812, AT4G23120, TIM, CYP72C1, ABCG18, AT5G26990, SPL4, AT3G50590, BAP1, AT4G17245, SRO2, ATCHX5, AT5G26692, AT1G18773, AT3G02960, AGL44,
PP2-B8, NAC086, SPH1, AT1G29870, PKS4, SNM1, AT2G35070, AT5G36260, AT5G53140, AT3G60210, AT1G76940, AT5G57410, RHS8, AT4G28260, SPL, AT5G48310, AT1G78230, AT4G12617, COI1, AT5G05190, AT3G02832, AT1G62510, AT1G10720, AT2G38570, AT1G60380,
AT4G33440, AT4G19980, MUB1, NDB3, AT2G04800, AT1G54355, AT4G19760, P58IPK, AT2G40520, AT1G68940, AT3G62110, AT5G16240, AT4G27510, MRE11, AT5G64500, AT4G18220, Mik, AT4G26483, AT5G36960, AT5G58090, AT4G33100, AT2G32295, MYB27, AT4G01960, ABCA6,
emb2731, ATSPO11-1, AT1G79529, AT5G02860, AT4G13060, GATA15, AT2G03913, AT3G17140, EXO70E2, AT5G14600, AT4G21020, AT2G03380, ALDH3I1, TPPF, AT3G21690, AT1G71110, AT5G28400, NAC045, AT3G27570, AT1G01240, AT5G46900, HVA22D, AT4G30490, AT5G11230, AMP1,
AT1G78922, AT5G01170, EFR, UGT76D1, MIR395e, AT2G33280, AT2G07521, PDCB5, ABA4, AT5G25050, DMS3, AT5G20600, AT5G18910, AT1G28570, RPI2, AT1G66475, PPD1, MAKR2, AT3G07340, AT1G57850, AT5G48595, AT3G04721, AT2G46100, CYP71B4, AT2G36295,
AT5G54530, AT5G40030, ATSBT5.2, AT2G37140, AT4G00420, AT1G76878, AT4G10390, STP4, CORI3, AT5G03980, AT5G26673, AT3G62336, VIM2, AT2G40240, AT5G39220, CYP707A4, AT1G12170, AT2G10440, LBD4, HOL2, AT5G03110, AT1G54720, NAT7, RPL34, AT1G03920,
ROC4, AT4G36460, PERK14, AT5G40140, BBX17, ERF15, AT1G75060, AT5G25510, SGR2, AT1G22010, RbcX2, AtVEX1, CLASP, AT3G15570, VAG2, AT3G50040, MES19, NEK3, AT3G63210, AT2G47250, AT2G03510, AT1G17030, cpHsc70-1, AT1G06510, AT2G13290,
AT3G51470, AT5G41730, AT4G02160, FLA10, THI2.1, KCS8, MKP1, AT5G12930, AT5G52390, UCH2, ELIP1, AT1G66110, AT2G19160, DPD1, AT1G62520, AT5G03060, AT1G20540, AT1G12600, SAP10, PHYD, AT5G04780, WVD2, WNK10, PIL5, AT4G08690,
EMB140, GA3OX2, AT2G31981, AT4G24275, AT5G40050, MBD12, PBS1, AT5G06210, AT5G35735, AT1G07930, AT1G22910, AT3G26550, LCAT3, AT5G18710, SIS, AT1G63510, AT1G29700, BGL2, AT4G34320, AT2G04041, AT2G05530, MYB31, AIM1, AT5G55450, DEG15,
AT5G09500, MYB101, AT3G18670, CIPK12, AT3G05830, AT3G61810, CPK29, PGM, CVL1, PLDBETA1, AT2G04100, AT5G58784, AT4G39020, MIR166c, ERG28, AT4G21010, CARB, AT4G22305, AT1G15590, AT2G14510, AT4G33625, AT3G17850, JASON, SUVR1, GRXS13,
AT5G18245, Cpn60beta4, ERF2, BZO1, AT3G54450, ZIP5, CR4, CHR17, AT1G48100, AT5G48960, IDD14, ATPMEPCRB, AT4G20006, AT3G60090, AT4G26950, AT2G22060, AT1G08315, SINAT2, WNK8, NST1, SUVR5, AT3G25572, IAA9, AT1G21060, AT5G49100,
AT1G54790, AT2G16860, AT1G48280, SESA5, SCRL9, AT5G52850, AT1G64450, AT1G02370, AT3G03460, BSK7, WRKY33, AT2G33509, AT3G61320, AT3G12410, PIN8, AVP1, NUDT18, AT1G47680, AT2G29800, AT5G25030, GER1, AT1G72540, AT1G06137, AT4G14746, AT1G04700,
AT1G22882, AT5G46874, HPT1, AT4G22214, NAP1;1, NCRK, TPR9, GPK1, AT1G09650, NADP-ME1, AT5G65300, ORP4B, AT2G24300, AT1G29000, AT3G14360, AT1G12460, CYP714A2, AT3G48790, AT2G29370, AT3G60690, AT1G78200, IBR5, AT5G45700, KNAT3, ABCC10,
AT3G21530, AT2G22145, CRU2, AT4G33800, BIP2, DNMT2, AIL6, PME7, AT5G40000, RLP37, IREG2, EIF2 ALPHA, MYB11, BAM5, AT3G42850, AT4G32175, AT3G54210, AT4G06534, UMAMIT9, AT3G03510, AT5G43870, AT4G23390, AT1G79970, AT4G24750, AT2G27580,
AT3G25080, AT4G14360, POLH, AT2G25970, AT1G55205, AT3G56770, MSL10, AT4G12780, AT1G68470, AT3G11760, AT3G19530, AT1G28860, AT1G72070, CKL13, ACYB-2, CYP71B28, AT1G52780, DYT1, VAMP725, AT5G52670, POLGAMMA2, AT1G08440, PIL2, AT3G25570, UBP24,
AT4G17790, AT2G03370, 3xHMG-box1, GC1, XPL1, KLCR3, GL3, PUP4, AT3G04320, scpl6, AT5G52780, TAO1, AT5G03230, AT4G38810, ATDUF1, AT1G71970, PLDDELTA, AT1G79130, AT3G50337, TEL2, DOF2.4, RHA1B, AT1G27030, CRU3, AT3G55230,
AT5G05790, GONST2, OMR1, AT3G60286, LCR48, AGL51, AT4G13220, AT1G14500, EMB1467, AT5G67455, AT5G41992, ACX4, AT5G54830, NF-YA9, AT2G14289, AT2G45180, AT2G17360, CYCT1;4, AT5G07160, AT2G12900, AT2G05260, AT5G16120, MAP70-5, AT1G23030, AT4G11450,
AT3G15358, AT1G06470, DRT111, AT5G18475, bZIP6, AT5G20940, CCOAMT, AT5G37560, SUC1, PP7, AT1G21730, AT4G19645, GALS3, NCED9, RLP21, AT1G20500, AT4G35840, AT1G21530, UCN, AT2G19090, MSL4, RBL7, AT5G54170, AT3G25720, GUS2,
CDG1, YSL6, AT3G06150, AT1G66235, CHX15, AT3G06240, AT4G08940, SOFL2, AT1G68980, AT4G25940, AT2G41475, AT1G21740, AT5G20560, MYB43, AT3G25011, CB5LP, AT3G23320, AT4G29310, AT1G67060, AT1G76770, RD26, CLC-C, AT4G25692, AT3G44235, RUG1,
AT1G06640, AT4G11350, AT1G49245, VTC2, RCE1, CRK2, AT1G44970, ATG18B, AT5G19230, AT5G11910, AT3G57720, ASG4, AT2G31690, AT3G27845, AT1G56150, AT1G77020, CYP98A8, AT3G47150, AT5G45740, AT1G72141, AT2G45500, AT5G47620, AT1G33475, AT4G21890, AT2G41780,
ACS5, SOB5, AT3G61755, AT1G67170, NHL3, SEOR1, AT2G04235, NBP35, VTE5, AT5G40250, AT1G02380, AT3G23940, AT2G42110, UXS4, AT3G04020, AT1G70505, AT4G36000, AT3G17190, AT5G61412, AGL91, AT2G43660, MES10, PREP1, AT1G19400, PEP7,
SDE5, AT3G24020, EMB2654, AT4G37090, AT1G77400, AT3G02500, AT5G62620, AT2G34230, HSP60-2, AT4G12050, XTH14, UGT73C1, AT5G62860, AT2G37670, AT4G12170, AT4G18335, AT1G45110, AT1G63340, AT5G07650, AT3G44830, AT1G64628, NAC101, AT1G73200, AT2G02880, BGLU8,
sks4, AT4G18372, AT5G19700, AT3G61750, scpl36, ATSMC2, ATOZI1, AT2G32788, PHYA, AT1G62420, AT1G12064, AT2G18876, AT1G30755, AT1G01260, AT1G52618, GA1, FUC1, AT5G14730, AT1G29060, MT3, AT1G04670, AT1G09440, AT5G39380, ACHT4, IRT1,
AT4G18320, ADR1, GOX1, AT4G20250, AT1G77610, AT3G46890, AT4G28380, AT1G45242, AT4G10490, LHT1, EMB2247, DL1D, TRM3, NOI, CIPK3, AT5G21090, AT2G37100, UGT73C6, XIG, GRP3S, AT1G44770, AT2G34320, AT1G60000, EMB2757, AT5G20890,
AT1G12870, EXPA10, AT1G65830, NRAMP1, AT1G54217, LCR18, AT1G70870, AT5G52050, LUP5, AT1G69520, AT2G42960, SCRL21, AT2G43340, DIS2, NET1A, ROPGEF11, AT1G54520, TCP1, AT1G58420, SQS2, AT1G74010, AT3G44805, AT5G11350, AT1G51355, AT4G28410,
TOM3, AT2G30984, AR401, SLY1, ZW9, AT2G39210, UGT73B5, DRL1, AT2G19146, AT4G37550, AT3G20390, AT5G51580, AT2G10970, AT3G62010, AT1G03710, AT4G28940, AT3G59630, LEA4-5, AT1G60130, AT1G50930, AT3G22845, AT5G04750, AGT2, AT3G19920, AT2G42640,
AT5G52750, PIL1, AT2G40815, UBC16, JKD, AT2G28580, CYP94B1, LrgB, PSY1R, OFP5, AT5G18990, CHI, NLM1, AT4G36610, HDG7, SYTA, RAB7A, PPa2, AT1G26580, AT3G07250, TPPC, AMY1, SAC9, AT1G07870, AT1G05720,
AT5G11416, AT1G56310, AT1G02620, AT1G14160, AT1G13940, AT5G15581, MIR166d, PMP, PSD3, PUT4, TPR12, U2.6, TET6, AT3G28580, AT1G22830, RIC7, AT1G17860, NOA1, AT3G06760, AT2G32415, ROC7, AT4G35320, AT4G37810, PTAC18, TIF3B1,
AT5G38820, CINV2, AT2G33006, NF-YB11, AT1G16080, CDS4, AT4G12770, AT3G45935, TSBtype2, AT2G18220, AT5G65960, AT-HF, AT2G35080, AT3G07500, SCAMP2, EMB3129, AT1G56320, GRF9, AT5G46300, AT1G63220, EIL2, AT1G30475, AT1G44050, AT1G04684, AT1G04555,
TPPH, UGT74D1, AT4G08990, AT1G77800, AT2G38740, AT2G29340, AT2G28570, AT3G18900, PUT1, CYP98A3, NRPD1B, AT5G26050, AT5G25520, HSFA2, AT1G26235, AT1G71500, AT1G11175, AT1G24060, AT3G19240, NFU4, AT1G59880, SBT1.3, AT3G08030, AT4G11810, AT3G52320,
DEAR3, CYP81D4, AT1G20590, AT1G34110, CYP81F3, AT1G52615, SYTD, AT1G03100, ATIM, PUR ALPHA-1, AT1G49840, CESA5, ABCB11, AT1G15772, AT4G16660, EDA39, AT5G24879, MEE44, EPR1, AT4G16260, AT4G28815, AT1G15165, IDD16, AT4G14260, AT5G51055,
CP1, AT4G37100, AT1G03810, SEC, ACS4, ALN, AT5G09710, AT5G19060, AT1G09900, AGO1, CYP71B24, AT4G36170, AT3G16510, AT2G31090, CYSC1, MGH3, AT1G36622, SIP1, AT1G20890, AT5G45745, AT2G20725, AT2G44870, UMAMIT20, AT3G47800, ALF5,
AT1G48170, AT3G48570, MEE69, AMS, AT4G18110, AT1G44160, AT1G77940, PUM8, TRM13, XTH28, AT1G36990, ETO1, AT1G53560, AT2G44360, NET1B, AT3G15690, AT1G70740, AT1G76880, AT5G38700, CRLK1, AT4G28397, AT1G61105, sks17, ATL4, AT3G05170,
UTR2, AT5G64342, AT4G16560, RCI3, BT1, PES2, CYP81F2, AT3G63450, AT4G28100, ESE3, KAI2, AT1G10730, AT3G27030, JMJ18, AT5G45240, AT1G66830, AT4G05470, AT3G51220, CCT2, MIR167d, emb2411, AT4G16650, TLP11, AT5G47250, AT5G22355,
AT2G08986, MYB92, AT1G35290, AT2G24650, RAD52-1, AT2G22650, AT5G06865, AT2G28090, AT5G64910, AT1G59690, AT5G40690, ABCB6, AT1G21800, PROT2, BGLU47, AT1G13550, AT1G80750, AT5G09370, AT3G46810, AT1G76480, AT2G39415, AT5G60370, AT3G13800, GLR3.4, AT3G53065,
EMB2729, PPa1, AT2G32520, AT3G61410, DAG1, PIRL1, AT1G73066, AT2G27520, AT1G14270, AT2G25270, RS2Z33, LCR69, RLP35, AT3G23090, NF-YB3, AT4G28030, AT5G38850, RTFL2, EXT4, RHD6, DXPS1, UGT72E3, CYP94D1, AT1G73602, AT2G45120,
BPC2, AT3G07570, AT1G02040, AT1G80130, ZAP1, PERK12, SKP2B, IREG3, HDK, AT2G18110, AT1G65900, AT2G33630, AT1G06840, AT4G28811, AT1G54385, AT5G09975, AT1G79520, AT5G38212, PMH2, CRR6, AT5G59840, AT1G31040, GSTU23, AT3G60580, AT5G42825,
AT4G10480, AT2G43720, GMII, AT4G16200, AT1G65490, AT1G43580, TAS1B, AT4G23110, AT2G48080, EMB1006, HUA1, AT3G10260, OCT1, SKIP5, AT1G51830, SDP1-LIKE, AT3G52070, AT2G22426, AT1G02360, AT3G26820, AT5G01250, AT1G03670, ABCC12, MCM10, AT1G01500,
CRF12, AT1G68970, AT1G09480, CAF1, SDT, PLAT1, AT2G15610, AT5G65990, AT5G35560, AT1G58007, AT3G13630, AT5G03130, AT4G16444, AT2G35410, AT1G52560, AT3G17950, AT5G43440, PUB19, HDG11, GDC1, AT3G02125, AT5G23870, AT2G40205, AT2G26230, AT1G29040,
AT3G51290, AT4G26490, AT4G26400, AT1G27930, AT3G01319, AT1G44830, AT1G60670, AT4G02100, AT5G44820, AT3G48960, UBC35, AT3G26560, AT4G37250, MRL7, AT2G35585, TEX1, AT4G14622, AT3G06990, ACS7, PP2-A5, WOX2, EPF2, AT1G77810, PAE1, AT1G08845,
AT5G54780, AT1G24575, AT3G59670, AT3G25700, AT2G27310, WRKY9, BBX27, AT5G52820, UBL5, IDH1, MFDX2, XCT, AT1G29540, AT4G14060, AT2G39851, MYB3R2, AT4G15545, AT2G28725, AT3G15410, AT1G68810, AT3G24260, DL1, AT3G27968, UBP20, AT4G20080,
AT4G17420, AUL1, AT1G58070, AT4G35530, AT3G22490, AT1G29980, AT5G46820, AT5G05600, FIB4, AT2G31940, AT2G33850, AT3G24600, YAB2, AT1G09220, XRCC2, AT4G24610, AT1G74929, AT5G13360, AT4G32920, OMT1, PUM12, SCR, AT2G03350, AT5G14360, LOJ,
AT2G46930, AT4G22050, AT5G57330, DREB26, AT2G36630, BSK1, AT1G64330, AT2G38240, PIP2;4, AT4G14310, AT2G16250, VPS41, AT1G77145, DAG2, RVE1, AT3G07230, NTMC2T6.2, MLO3, SPK1, NRPB9B, HK2, CCT, RBP-DR1, NUDT16, AT5G51730,
AT5G49448, AT5G18650, AT4G33830, Erv1, SK18, BAS1, AT5G18540, ATL63, FZR2, AT4G16770, QWRF6, OFP7, FTM1, APT5, AT4G25770, AT1G04570, AT1G78865, SOS1, AT1G22470, PCR2, AT4G11310, AT1G76590, AT2G27480, NPQ4, AT5G06220,
SAC51, AT2G36170, DAF1, AT4G02170, MPK20, AT5G46920, AT3G46668, PATL2, OFP13, CYP704B1, AT2G32340, AT1G62886, PAO1, UBP19, STOMAGEN, AT3G48600, AT3G52660, AT2G41920, NAC077, AT3G23570, AT5G51780, AT4G25690, AT2G25920, ALPHA-VPE, AT4G12450,
AT1G51350, AT5G58980, AOP3, LEC2, AT3G07090, AT1G19980, AT4G30500, AT1G68580, GLK2, AT4G26280, bHLH121, AGP6, AT5G53144, AT5G60470, PPOX, AT3G11280, AT2G21130, AT4G18590, AT4G39760, AT5G39785, DEL1, AT1G28240, AT4G31430, AT2G32630, PME3,
CYP71B7, AT1G73530, EBP, HSFA7A, AT3G05165, UP6, AT4G20680, CYP71A26, AT1G52990, CWLP, AT5G47306, AT4G28840, AT3G28216, TIFY8, AT4G38890, GAE6, RIE1, AT5G38790, AT1G77885, AT5G16235, AT4G13800, AT1G17010, IAA5, MIR780, PAP10,
GPAT2, AT4G17670, AT5G24640, AT1G68185, AT1G57610, AT2G33010, UMAMIT3, AT3G24150, NIA2, AT3G11880, AT1G03050, AT1G65180, PUB12, AT5G41580, NAP7, AT1G52700, AT4G11040, AT5G63740, AT4G38552, UBP17, IDD1, AT2G45100, AT3G17460, AT4G35837, AT5G11880,
YUC10, RMA3, HSPRO2, AT2G20210, AT2G26500, ZML2, XRI1, SIGA, BT4, AT3G15350, EDR2, AT5G57960, AT5G66330, AT1G07485, AT4G11930, AT1G16260, SRFR1, AT5G46000, MAKR4, MIR160c, AT5G54630, AT1G12960, AT5G18920, AT3G24570, AT3G19900,
AT1G25988, AT3G59080, RPA70D, AT4G24760, AT1G55550, LHW, IRX14, YSL5, AT1G64300, MIR162b, NF-YA2, GBF1, AT1G22520, TCX2, AT2G37555, AT3G01730, AT4G33490, AT3G45900, DGK6, SK13, AT5G64730, CIPK17, CYP704A2, AT2G22050, ATG18H,
AT2G20142, AT2G23110, AT3G56220, AT3G22142, AT4G18230, OLEO4, AT3G54830, AT2G24880, FLA15, AT4G00600, ABCC8, AT3G20966, CBF4, AT4G37030, AT5G11680, AT1G60900, AT1G44020, UGT74F2, EDA31, AT3G02910, ERO2, AT2G17920, AT1G55680, ZPR3, AT3G26040,
ROC2, AT1G51330, ACS10, XTH8, AT1G29270, ABI2, AT3G58310, LBD26, E12A11, VAMP713, AT3G01516, AT1G16170, AT1G61930, AT3G58330, AT2G39950, AT1G66540, LSD1, MPS1, AT4G01150, COAD, AT2G43540, ARFA1D, AT2G04940, RABA1c, AT3G17130,
NAGS1, AT2G35480, AT3G60318, AT5G23200, NTT1, KAN, AT5G27220, AT1G57590, AT3G02250, TRFL5, AT3G60080, AT1G44120, AT2G20150, LCR53, AT2G46308, AT5G44360, CYSD2, AT1G21070, AT1G22700, AT5G53310, AT3G17940, AT1G28710, AT2G18090, cdc2cAt, AT5G42655,
AT1G22570, AT3G22240, AT4G13540, ERF104, AT1G32250, AT2G18590, AT5G46610, SAP130b, PVA12, AT4G37560, ABF2, NRPD4, AT3G59940, E2F1, AT3G48440, AT1G68238, AT1G63720, YAB3, AT3G26561, NF-YA7, AT1G21940, AGD2, CALS1, BRS1, OEP6,
AT5G15790, AT3G55580, AT1G30200, AT5G10970, VAR2, RS40, AT2G40270, ATS, GrxC5, AT5G39120, AT3G52561, AT3G57980, LETM2, AT2G04060, LCR27, AT1G16950, RPL27, ABCG2, AT3G49890, AT1G12510, bZIP1, AT5G39580, NAD-ME1, AT5G55180, BRG3,
ATECP31, CNGC13, AT3G06160, ATCSLC08, AT2G35760, LSH9, AT2G35820, AT5G04320, BRM, AT4G19570, AT4G15390, AT1G69360, NGA4, ZW18, AT5G01260, LRS1, GH9C3, ASPGB1, AT2G31862, AT3G02468, AT1G29530, AT3G09870, LBD41, AT1G47497, AT4G12405,
ZFN1, AT1G80180, SRF7, ProT3, AT3G25640, AT5G14590, AT2G24440, AT3G11450, AT2G25530, AT3G52060, TPR13, AT4G03370, AT4G10510, UKL2, AT3G44400, CYP77B1, PIN1, AT5G59732, AT5G54531, AT2G40925, CYP96A12, AT1G67310, AT3G10060, SEX4, RER1B,
PIP2;5, LBO1, AT1G62820, SULTR1;1, AT4G15810, AT5G65920, TRX-M4, AT3G22910, AT2G33720, HIK, CYP87A2, AT1G20760, AT2G29654, CKB3, AT2G29300, AT1G78780, AT1G60200, AT5G27550, AT5G52890, AT1G45244, AT3G27930, AT1G01320, AT3G48200, AT3G55290, AT2G28510,
UGT76B1, CES101, AT5G14970, AT5G21100, RKD5, BT2, AT4G17860, PRXQ, AT5G54660, AT3G23325, AT5G51130, AT2G22821, AT5G61605, EBS, NDC1, AT5G51340, AT3G50695, AT4G24290, AT2G44330, AT4G11270, AT2G42490, APC2, AT3G09100, OFP18, PAN,
AT1G10650, TT10, PDE340, AT1G11710, AT2G21500, AT5G41614, FAC19, SRO5, CCS52A2, AT2G39650, AT1G70270, AT1G54775, AT4G18690, AT2G21520, GAUT13, AT2G38550, NDA2, AT1G22890, JAZ1, GSTZ1, AT1G78190, AT3G06870, NPC2, AT1G01540, AT2G45920,
VSR2, AT1G30160, AT1G74610, AT5G53080, MIR391, AT5G54980, AT3G20395, ARAD1, AT3G30778, CLC-A, AT5G61570, AT2G43240, PSY1, NEK6, WAVE2, AT3G17150, AT1G11330, AT1G77660, AT5G03220, AT1G64190, AT1G26680, AT4G02400, SLP3, IGMT5, HIT3,
AT3G22510, AT5G22315, AT3G51530, GUS3, NHX1, ATG6, RLK4, EDL1, AT3G13310, UDG4, AT4G22470, UGT85A5, AT2G27228, NRT2.4, WAKL6, FAAH, AT4G27980, SAG29, UCC3, NAP, SLOMO, AT4G11355, IDL5, AT2G30380, KCS9,
AT5G11930, AT1G65560, AT4G40080, AT1G31940, AT2G46220, GSL12, AT1G52900, NET4A, AT1G31319, CAM1, PME1, AT5G08520, P5CS2, AT3G48410, EMB3011, AT2G47560, AT1G42440, HEN4, AT1G30600, EDS5, AT3G01720, ATMAP4K ALPHA1, AT1G77330, ETG1, AT5G25360,
AT4G16024, MTO1, BGLU11, AT1G78020, ATCHX1, IQD16, AT1G07135, AT2G03300, AT3G03680, AT2G13450, POK, AT5G19810, DFO, AT5G12940, RFC1, MBD1, AT5G18770, AT3G62050, AT4G17940, AT3G59110, TGA10, AT1G34470, AT1G49590, AT5G01542, ADCL,
AT3G44326, NET3A, GA3OX4, PUB8, AT5G10290, AT1G76010, AT4G31830, EMB2083, AT5G64430, ALL1, AT1G14450, AAR3, AT1G04490, AT5G19250, AT3G57340, AT5G52270, AT1G07480, SYP41, AT3G55700, AT5G28010, AT5G35870, AT1G67270, AT4G16150, AT3G49340, AT4G36130,
EXO70D1, AT3G59200, AT3G59340, CXE20, MEE5, AT4G12432, AT3G06000, AT5G51960, IDD5, AT2G02060, AT1G15840, AT5G28470, AT4G01170, AT1G31250, AT2G22280, HCC2, AT3G50800, CML41, AT2G28360, ATCTH, emb1507, ABCG11, AT5G15780, MYB56, AT1G71090,
AT4G18680, GA20OX1, AT4G30250, CAO, RK1, ELM1, AT5G21900, BRL1, ATM2, AT5G60350, AT5G41180, AT4G14300, AT2G25480, AT1G30630, CLV1, AT3G47830, XTH7, NAC049, AT4G37240, AT4G28790, AT4G08170, PG2, AT1G68070, TZP, AT1G03040,
AT4G35589, ATSK12, AT1G53800, AT1G19330, AT2G28720, Cand1, AT4G10895, AT3G09760, Cand7, AT1G70000, SCL3, SLAH2, AT3G11210, AT1G14490, ERF3, AT5G10190, AT5G45540, AT4G29240, AT2G24400, AT3G50400, AT2G25737, AT2G39170, AT5G02950, AT2G21780, AT5G44920,
AT5G52190, SLP2, AT4G29103, AT2G23945, AT2G17240, AT4G16980

Family: C2H2
Product: indeterminate(ID)-domain 4
GEO sample: GSM1925241
